# actin-mediated cell contraction

Organism: Gallus gallus
Source: Gene Ontology annotations
Aspect: biological process
Evidence codes: IEA electronic annotation

The actin filament-based process in which cytoplasmic actin filaments slide past one another resulting in contraction of all or part of the cell body.

Genes annotated directly (2):
- EMP2 (epithelial membrane protein 2): involved in, IEA
- PARVA (parvin alpha): involved in, IEA

Further genes annotated to more specific terms (30):
- A0A8V1A1B4
- ACTC1 (actin alpha cardiac muscle 1)
- ANK2 (ankyrin 2)
- CACNA1C (calcium voltage-gated channel subunit alpha1 C)
- CACNA1D (calcium voltage-gated channel subunit alpha1 D)
- CACNA2D1 (calcium voltage-gated channel auxiliary subunit alpha2delta 1)
- CACNB2 (calcium voltage-gated channel auxiliary subunit beta 2)
- DLG1 (discs large MAGUK scaffold protein 1)
- EPDR1 (ependymin related 1)
- GPD1L (glycerol-3-phosphate dehydrogenase 1 like)
- GSN (gelsolin)
- KCNE1 (potassium voltage-gated channel subfamily E regulatory subunit 1)
- KCNE2 (potassium voltage-gated channel subfamily E regulatory subunit 2)
- KCNE3 (potassium voltage-gated channel subfamily E regulatory subunit 3)
- KCNE4 (potassium voltage-gated channel subfamily E regulatory subunit 4)
- KCNE5 (potassium voltage-gated channel subfamily E regulatory subunit 5)
- KCNH2 (potassium voltage-gated channel subfamily H member 2)
- KCNJ2 (Potassium inwardly rectifying channel subfamily J member 2)
- KCNJ5 (Potassium inwardly rectifying channel subfamily J member 5)
- KCNJ8 (Potassium inwardly rectifying channel subfamily J member 8)
- KCNQ1 (potassium voltage-gated channel subfamily Q member 1)
- LUZP1 (leucine zipper protein 1)
- MYH7 (myosin, heavy chain 7, cardiac muscle, beta)
- PKP2 (plakophilin 2)
- QKI (QKI, KH domain containing RNA binding)
- RYR2 (ryanodine receptor 2)
- SCN4B (sodium voltage-gated channel beta subunit 4)
- SNTA1 (syntrophin alpha 1)
- TNNT2 (troponin T2, cardiac type)
- VIL1 (villin 1)

Identifier: GO:0070252
Parent terms: is a actin filament-based movement
Child terms with annotated genes: apical constriction (1); actin-myosin filament sliding (3); cytoplasmic actin-based contraction involved in cell motility (1); cardiac muscle cell contraction (23); myofibroblast contraction (2)
